Gene list: Positive Regulation of Epithelial Tube Formation (GO:1905278)
Species: Homo sapiens
Database: Enrichr library GO Biological Process 2026
Set type: genes annotated to a Gene Ontology biological process
Resource: http://www.geneontology.org/

Genes (9):
MMRN2, GATA3, SIX4, SIX1, VEGFA, GDNF, EGF, PIK3CD, FGF2
